# somite 24

Organism: Danio rerio
Source: FishEnrichr library Phenotype GeneRIF Predicted zscore
Set type: genes predicted for the term from their co-expression with genes already linked to it

Genes (103):
actc2, actn3a, agt, angptl2b, apoc1, ascl1b, atoh1a, atp1a2a, bmp10, cav1, cav3, cdh2, cdo1, chrnd, cmlc1, col18a1a, col4a5, col4a6, dio1, dla, dlst, dtnba, f10, fabp1b.1, fgf10a,
flncb, flt1, frem3, gamt, gapdh, gas6, gatm, gfi1aa, gja2, gpib, heg1, hoxd4a, hsd17b4, hspb11, hspb7, isl2a, jam3b, kcng4b, kdr, leg1.1, lfng, lrrc39, mef2ca, meis1b, msrb3,
mybpc2b, myhz2, mylk3, mylpfa, myo18aa, myo6b, naca, neurog1, ngs, notch1b, nppa, nr2f2, otol1a, pcsk5a, pgk1, plod1a, pou3f2b, ppp2r3a, rapsn, rhoua, rnf207b, rock2a, rpl22, rpl22l1, rpl36,
rpl5a, rps19, rtn4a, s100s, shbg, six1b, slc17a8, slc2a2, slco1d1, smyd1a, smyd1b, smyhc1, st3gal7, stac3, styxl2, tmc2a, tmem88a, tmod4, tnni2a.4, tnnt2a, tnnt2c, tnnt3a, trim63a, ttpa, unc45b,
vdac2, zeb1b, znf503
